Organism: Homo sapiens
Source: miEAA, miRPathDB GO Biological process mature

microRNAs (2):
- hsa-miR-302b-5p
- hsa-miR-302d-5p

microRNA set: glomerular basement membrane development
